Gene list: monocyte chemotaxis
Species: Homo sapiens
Database: Harmonizome dataset GO Biological Process Annotations 2025
Description: The movement of a monocyte in response to an external stimulus. (Gene Ontology, GO_0002548)
Link: http://amigo.geneontology.org/amigo/term/GO:0002548
Set type: biological process
Association: gene-biological process associations from curated gene annotations
Measurement: association by literature curation

Genes (24):
- CCL5 (C-C motif chemokine ligand 5)
- CCR1 (C-C motif chemokine receptor 1)
- CTSG (cathepsin G)
- TNFSF11 (TNF superfamily member 11)
- TNFRSF11A (TNF receptor superfamily member 11a)
- IL6R (interleukin 6 receptor)
- FLT1 (fms related receptor tyrosine kinase 1)
- CALCA (calcitonin related polypeptide alpha)
- PF4 (platelet factor 4)
- CCL23 (C-C motif chemokine ligand 23)
- CCL2 (C-C motif chemokine ligand 2)
- DEFB104A (defensin beta 104A)
- MSMP (microseminoprotein, prostate associated)
- PDGFB (platelet derived growth factor subunit B)
- CCL3 (C-C motif chemokine ligand 3)
- CCL26 (C-C motif chemokine ligand 26)
- PTPRU (protein tyrosine phosphatase receptor type U)
- ANXA1 (annexin A1)
- LGALS3 (galectin 3)
- FOLR2 (folate receptor beta)
- S100A12 (S100 calcium binding protein A12)
- CCL7 (C-C motif chemokine ligand 7)
- IL6 (interleukin 6)
- RPS19 (ribosomal protein S19)
